# alkaptonuria

Organism: Xenopus laevis
Source: Alliance of Genome Resources disease annotations
Evidence codes: IEA electronic annotation

An amino acid metabolic disorder that involves phenylalanine and tyrosine metabolism with the accumulation of homogentisic acid, a toxic tyrosine byproduct.

Associated genes (1):
- hgd.L (homogentisate 1,2-dioxygenase L homeolog): implicated via orthology, IEA based on HGD (Hsa)

Identifier: DOID:9270
Synonyms: AKU; Alcaptonuria; Alcaptonurias; HGD-RELATED CONDITION; homogentisate 1,2-dioxygenase deficiency; Homogentisic Acid Oxidase Deficiency
Parent terms: is a amino acid metabolic disorder
